# biofilm matrix

Organism: Homo sapiens
Source: Harmonizome dataset COMPARTMENTS Text-mining Protein Localization Evidence Scores
Set type: cellular component
Association: protein-cellular component associations from automated text-mining of biomedical literature
Measurement: association by text-mining

A structure lying external to bacterial cells. A biofilm is an aggregate of surface-associated bacteria, and the biofilm matrix is the envelope of polymeric substances that surrounds the bacteria. (Gene Ontology, GO_0097311)

Genes (35):
- GBA1LP (glucosylceramidase beta 1 like, pseudogene)
- DEFB103B (defensin beta 103B)
- LRG1 (leucine rich alpha-2-glycoprotein 1)
- DEFB103A (defensin beta 103A)
- REXO1L1P (REXO1 like 1, pseudogene)
- DENND2B (DENN domain containing 2B)
- DNASE1 (deoxyribonuclease 1)
- MAN2C1 (mannosidase alpha class 2C member 1)
- GALE (UDP-galactose-4-epimerase)
- MIER1 (MIER1 transcriptional regulator)
- DCD (dermcidin)
- CHD1L (chromodomain helicase DNA binding protein 1 like)
- IMPA1 (inositol monophosphatase 1)
- GALK1 (galactokinase 1)
- CLEC3A (C-type lectin domain family 3 member A)
- CLEC2B (C-type lectin domain family 2 member B)
- CLEC10A (C-type lectin domain containing 10A)
- PHF12 (PHD finger protein 12)
- CRYGD (crystallin gamma D)
- TAPBP (TAP binding protein)
- MDC1 (mediator of DNA damage checkpoint 1)
- CLPP (caseinolytic mitochondrial matrix peptidase proteolytic subunit)
- CARS1 (cysteinyl-tRNA synthetase 1)
- CAMP (cathelicidin antimicrobial peptide)
- MGAT4C (MGAT4 family member C)
- LBR (lamin B receptor)
- CTSC (cathepsin C)
- ARPP21 (cAMP regulated phosphoprotein 21)
- SMUG1 (single-strand-selective monofunctional uracil-DNA glycosylase 1)
- PF4 (platelet factor 4)
- HSP90B1 (heat shock protein 90 beta family member 1)
- GBA1 (glucosylceramidase beta 1)
- MRPL58 (mitochondrial ribosomal protein L58)
- HPR (haptoglobin-related protein)
- MAPK14 (mitogen-activated protein kinase 14)
